# PMC5085669 F1

Organism: Homo sapiens
Source: Enrichr library PFOCR Pathways 2023
Set type: genes read from a pathway figure of a published paper
Resource: https://pfocr.wikipathways.org/

Genes (9):
ULK1, RICTOR, TSC2, DEPTOR, IRS1, TSC1, IGF1, MTOR, RHEB

Study: PMC5085669
